# medulla intrinsic neuron vGlutMinew2

Organism: Drosophila melanogaster
Source: Alliance of Genome Resources curated wild-type expression

Medulla intrinsic neuron which arborizes in medulla layer M1 and then projects along one medulla column without forming many lateral branches until it reaches layers M7 to M9, where it arborizes extensively. In M1, it contacts 14-15 columns in both the anterior-posterior and dorsal-ventral axes. In M7-M9 it innervates four to five columns in the dorsal-ventral axis (Jagadish et al., 2014). It is postsynaptic to the R7 and R8 photoreceptors (Jagadish et al., 2014). It is a glutamatergic neuron (Raghu and Borst, 2011).

Genes expressed here (1):
- VGlut (Vesicular glutamate transporter): (adult stage, in situ reporter) PMID:21573163

Identifier: FBbt:00110096
Synonyms: medullary intrinsic neuron vGlutMinew2; Mia; vGlutMinew2
Parent terms: is a medulla intrinsic columnar neuron; is a adult glutamatergic neuron
